Organism: Candida albicans SC5314
Source: Gene Ontology annotations
Aspect: biological process
Evidence codes: IBA biological aspect of ancestor; IEA electronic annotation

Genes annotated directly (2):
- CAALFM_C101180CA (uncharacterized protein): involved in, IBA
- MEC1 (protein kinase): acts upstream of or within, IEA

GO term: meiotic recombination checkpoint signaling
A signaling process that contributes to a meiotic recombination checkpoint, that acts during late prophase I (pachytene) and prevents segregation of homologous chromosomes until recombination is completed, ensuring proper distribution of the genetic material to the gametes.
Identifier: GO:0051598
Synonyms: meiotic recombination checkpoint; pachytene checkpoint; signal transduction involved in meiotic recombination checkpoint
Parent terms: is a meiotic cell cycle checkpoint signaling; is a negative regulation of meiotic nuclear division
